Organism: Homo sapiens
Source: Enrichr library DepMap WG CRISPR Screens Broad CellLines 2019
Set type: genes whose CRISPR knockout reduces the fitness of a cancer cell line
Resource: https://depmap.org/

Genes (389):
AARD, ABCB10, ACP4, ACSL3, ACTR5, ADAR, ADTRP, AHCYL1, AIG1, ALG6, ANGPTL6, ANKRD54, ANKS6, AP1G2, AP3M1, ARHGEF11, ARHGEF7, ARPC2, ASF1A, ASPM, ASS1, ATG3, ATMIN, ATP5F1A, ATP5MG,
ATP6V0D1, ATPAF1, ATXN10, BCDIN3D, BHLHA15, BMAL2, BOC, BRAT1, BTBD9, C3orf38, CA5A, CA7, CAD, CAPRIN1, CARD10, CBX7, CCDC33, CCP110, CD2BP2, CD5, CDC25B, CDK12, CEBPE, CEND1, CEP55,
CFAP45, CHD1, CHD8, CHTF18, CIDEB, CIMIP5, CIP2A, CLDN7, CLUH, CNOT6, CNTNAP3B, CORO1A, COX18, COX8A, CPAMD8, CREBBP, CST6, CTSF, CTU1, CUL7, CUX2, CWC25, CXCL1, CYB5R4, CZIB,
DCPS, DCST1, DCST2, DDRGK1, DDX19B, DDX39A, DDX39B, DENND2D, DGKE, DHX29, DHX30, DIDO1, DMRTA2, DNAJA1, DNAJC5G, DOCK5, DOLPP1, DPPA5, DSG2, DUSP11, DYSF, ECHDC2, EGLN1, EGLN2, EHBP1L1,
ELMO2, EMC2, EPHA1, ERP44, EXOC2, EXT1, FAAH, FADS2, FAM135B, FAM229A, FANCC, FANCF, FANCM, FBN3, FBXL14, FCGR1BP, FKBP1A, FLII, FMO1, FOSL1, FOXM1, FRAT1, FUBP1, GAS6, GJD4,
GLB1, GLRA1, GP6, GPR137, GPR62, GRB14, GSE1, GTF2H2, GTF3C3, GZMH, H2AC18, H2BC18, HDHD5, HES2, HLA-DOB, HNF1A, HNRNPCL1, HOXD13, HSD11B1L, IER3IP1, IHO1, IL17D, IL22RA1, ILK, IQCK,
ITGAV, ITGB5, JPH4, JUN, KCTD10, KHDRBS1, KIF16B, KIF18B, KIF20B, KIF27, KRAS, KRTAP10-1, LAMTOR1, LCE1E, LCMT1, LCMT2, LENG1, LIG3, LILRB5, LIMS1, LSM10, LTB4R2, LUC7L2, LURAP1, MAEA,
MAP3K11, MAPRE1, MARCHF4, MCM10, MCRS1, MED31, MEMO1, METTL25, MICOS13, MINDY2, MPZL1, MRPL22, MRPL37, MRPL46, MRPL47, MRPS2, MRPS28, MRPS30, MT2A, MTERF4, MTG1, MTIF2, NAP1L4, NCOA4, NDRG2,
NDST1, NDUFA10, NDUFB3, NDUFB7, NDUFS1, NDUFV2, NECAB3, NEMF, NHEJ1, NISCH, NKX2-5, NPIPA5, NPIPB5, NRBF2, NSMCE4A, NUP58, NWD1, ODF2L, OGDH, OPA1, OR10A4, OR52W1, OR5L2, OXA1L, PAICS,
PARD6B, PARP12, PCDHA11, PCDHA4, PCDHAC1, PCDHGA7, PDCL, PDE12, PEF1, PEX1, PEX11B, PGF, PGGT1B, PGM5, PHF23, PI4KB, PIGL, PIGM, PLA2G4D, PLEKHM2, PLEKHN1, POGLUT2, POLE3, POLQ, POLR1G,
POM121C, PPFIA1, PRAMEF20, PRAMEF5, PRDM6, PRDX1, PRDX6, PRKCZ, PRODH, PRR23E, PRXL2B, PTAR1, PTCD1, PTCH2, PTMA, PTP4A1, QRFPR, QTRT1, RAB11A, RAB31, RAB39A, RANBP1, RAPH1, RASGRP1, RASL10A,
RASSF4, RBM12, RBM33, RBX1, RGS3, RHEB, RHNO1, RHOF, RIMKLA, RITA1, RLN3, RNASEH2A, RNF25, RNF26, RNF41, RPL26L1, RPUSD3, RPUSD4, RTN2, SCAF4, SCNM1, SCO1, SCYL1, SHISAL2A, SIVA1,
SIX1, SLC25A28, SLC38A12, SLC39A10, SLC4A5, SLC5A9, SLC68A1, SLC9D1, SMC1B, SMG8, SMIM7, SNAP91, SP2, SP3, SP5, SPPL2C, SPTSSA, SRD5A3, SSB, STAMBP, STEAP3, STN1, STRA8, STX10, SYPL2,
SYT5, SYVN1, TADA2B, TAF1A, TAX1BP1, TBP, TENT5B, THEM4, THEM5, THUMPD1, TIPARP, TM2D1, TMA7, TMCO6, TNS3, TOM1, TPM2, TRAK2, TRIP13, TRMT6, TRMT61A, TRMT61B, TROAP, TTLL11, TUBB4B,
TVP23C, TXN2, UBE2C, UBE2K, UBIAD1, UCN, UGT1A7, UQCR10, USP13, USP50, VCL, VPS4A, VPS52, VWA1, WASHC3, WBP1L, WBP4, WDR48, WDR54, WDR83, WDR83OS, WDR86, WDTC1, WHAMM, WWTR1,
XPOT, XRCC1, XTBD1, YPEL4, YTHDF2, ZC3H10, ZC3H11A, ZC3H3, ZNF24, ZNF277, ZNF467, ZNF511, ZNF606, ZNF691

Gene set: SW403
